# ZNF586 (zinc finger protein 586)

Organism: Homo sapiens
Source: ChEA3 tissue library, lymphatic
Content: genes co-expressed with the factor in samples of this tissue

Co-expressed genes (300):
TMEM131L, ZNF701, ZNF236, ZNF544, NCOR1, RP11-10O17.1, ZNF141, GPATCH2L, ZNF569, NEMP2, ZNF136, CNOT10, RAD52, EDRF1, MOB1A, AC024560.3, CDK12, DIS3L, RBM12B, TAC4, CCDC18, PAXIP1, SHISAL2A, ZNF852, LRRC37B,
ZNF551, YLPM1, ZBTB35, PARP11, USP37, ABRAXAS1, ZNF407, CH17-472G23.4, CHTOP, DDX6, CTDSPL2, ZNF530, NCKAP1L, MSH3, NFX1, DPY19L2P2, EMSY, INO80D, MED17, ZNF765, FLACC1, ARK2N, STK4, ZNF490, HEATR5B,
RCAN3, CEP152, SCAND2P, KAT6B, MCPH1, SYNRG, ZFP30, DIS3L2, ZNF808, G2E3, LRIG2, SMG1, TCEANC, ZNF385C, AKAP13, RBM19, TMF1, ZNF493, ARAP2, BTAF1, MTERF1, ESR2, ZNF519, SP4, EPC1,
RAD54L2, TBCK, C3orf38, RP11-646I6.3, DLEU1, ZNF525, ZNF227, IKZF1, NPAT, ZNF780B, ZSCAN12, DCP1B, ZNF875, PAPOLG, NUP88, VWA8, ZNF717, KIAA2012, PHC3, DYM, ZNF143, AGAP2, PEX1, TMEM161B, KRT8P33,
MED28, ZNF417, CREB1, ZNF654, CCDC91, ZNF773, RP11-345P4.6, ZFAT, MYCBP2, LRRC37A17P, PIGL, ELMO1, SPDYE5, XRN1, RNPC3, AL023806.1, ANKRD36C, ZNF573, ZNF780A, RIC1, UBR1, ANKRD44, ZMYND10, HMBOX1, PA2G4P4,
GOLGA2P5, IL16, TDP1, SLX4, GTF2IP7, NCBP3, TET1, KDM4C, ATF7IP, FAM117B, ORC2, TMEM209, INTS4, BMF, SPDYE3, LNPEP, APOBEC3F, CLUHP3, CFAP92, RP11-274B21.1, ZNF66, PHF8, BACH2, ZNF234, LRCH3,
ZNF626, HNRNPA1L2, ZNF714, UBOX5, KMT2A, CCDC32, ZNF445, RPTOR, ZNF383, C21orf91, ZNF430, USF3, RSBN1, LIMD1, CNTRL, FAM13B, ZNF845, GVINP1, CYB5R4, RRN3P3, TFAP2E, LRIF1, TANGO6, USP3, DOCK11,
ACSF3, MIER3, AMN1, ZNF813, ZNF211, SUPT20H, UMAD1, ZSCAN25, RBL1, ZNF737, PLEKHM3, DNASE1, LSG1, ZNF460, ZNF671, CWF19L1, LINC01347, ZBTB11, ZNF410, TUT4, B4GALT4, VCPIP1, EBLN2, IL21R, HEATR4,
ZC3H6, ASS1P1, HLA-L, GANC, ZNF776, FAM221A, RP11-33B1.1, CRTC3, PUS7L, RFX7, ZNF225, DET1, ITFG2, SRCAP, ADCY10P1, YEATS2, SLC37A1, RNASEH2B, RFFL, TBC1D5, SMAD2, LCOR, NUP214, TRDMT1, STX17,
RP11-1023L17.1, LRRC37A4P, C5orf34, TLK2, RP11-146B14.1, KLHL6, DCLRE1C, DGKE, SPDYE1, ZNF28, MOCS3, ALG11, TRMT2B, CRLF3, TNFRSF10A, RP11-849H4.2, ZNF585A, ZNF585B, AP5M1, ZNF543, CMSS1, ZNF674, CUL9, CCDC148, CHD8,
ZNF345, ZNF254, VTI1A, RP11-484L7.1, TRAPPC11, ANKRD18EP, TAB3, HECTD4, IKZF3, AFF3, FBXO38, AP000347.2, RESF1, RAD17, LCORL, NSD3, UBR2, NSUN6, BRPF1, HEMK2, ZNF529, PSMD6, KRT18P31, SLC9A7, ZNF292,
RP11-124L9.2, CEP97, RP5-1063M23.3, THUMPD3, ITSN2, TTN, ZNF605, PDE6B, CSNK1G3, LRRC37A15P, COG2, RBM4B, SASS6, GADL1, TULP4, NDE1, EP300, AMPD3, KAT14, ATAD2B, LRRTM4, RLF, RP11-507M3.1, SNX20, ARID1A
